cytoplasmic membrane-bounded vesicle
Homo sapiens, Harmonizome dataset GO Cellular Component Annotations 2015

A membrane-bounded vesicle found in the cytoplasm of the cell. (Gene Ontology, GO_0016023)

Link: http://amigo.geneontology.org/amigo/term/GO:0016023
Set type: cellular component

Genes (657):
ATM KDR STX6 SVOP GCHFR FGFRL1 TRIM36 MLANA DENND1A ITGB5 RAB39A CTNS LGI3 CHP1 YWHAB APBA1 CRISPLD2 FLG RGL4 GOLIM4 MYO5A CCDC88A TAOK2 PHETA2 TIRAP
LPAR1 FNBP1 COPS4 TRAF7 GRIN2B ARRB2 TRIM9 GNA13 TREML1 SPX MTMR2 TBXA2R CD63 PIGT CTSH LOXL1 SFTPC ANXA2 DCT RAB24 PCSK2 EPN3 TYR LRBA ANP32E
KLHL12 TMEM35A RAB11FIP5 ZFYVE21 RALA HIP1R YIPF2 BLOC1S6 HGS PACS1 RAB3D GRIA1 VPS33B RAB5A TEX261 SYTL4 IQUB GPR143 CAPZA3 SERPINF1 HSP90AA1 NGF GCK CPA3 OXT
RAB6B SRGAP2 CAPG VEZT NLGN3 SRGN P4HB TFF3 CBY2 SYTL1 SCAMP1 MYH11 HSPA5 RAB20 ATP6V0D1 VAMP7 PLA2G4A PPT1 RAC1 FASN PIK3C3 CLN3 PPIB SYP POMC
GARS1 APH1B CXADR GRIP1 SPHK1 ECE1 FGFR3 ACR EDN1 RAB13 SDCBP PIK3C2A SSPN SLC1A5 PRG2 NRSN1 FABP9 PRDX1 SERHL2 CTLA4 BRSK1 CRHBP DVL1 BECN1 SGIP1
SCYL2 TPP1 RAB9B FGFR1 SYT1 PDIA4 NTS RAB11A ATP6V1G2 CATSPER3 TSSK1B SNX9 CLVS1 RABAC1 MAP6D1 FFAR4 IFT74 CDK16 CTTNBP2 TBC1D21 CNP VANGL2 HYAL2 AP3B2 AMBRA1
BMF CLK3 ARHGDIG SYNGR1 CLTA CUBN HILPDA ADAM10 CLU CTSB MME RAB7A CD93 CDC42 FCHO2 SEMG2 SCGB1A1 DAB2IP RAB2A ATP7B VAMP2 CD36 RAB11B RAB11FIP4 SLC30A8
STXBP2 SYBU ADD2 TBC1D7 ADAM8 HSPD1 NPTX1 SLC30A3 HPS4 RAB1A RAPGEF6 SNCAIP CCL2 RAPGEF2 CCT6A SOCS1 WIPF1 MFF DST STK16 ATP6V1E2 NTF3 ITGA1 ITSN1 PRF1
VWF AMPH PLA2G1B SYTL5 VIPAS39 NPPC GLIPR1L1 EBAG9 CALR RAB3C RGS19 SYT11 SYTL2 SPAG8 CLINT1 ITGB3 SLC24A5 USP14 MMP14 CATSPER4 SORT1 SYT4 HSP90AB1 KNL1 DYSF
KLK7 SLIRP VPS13A EXOC3L1 YIPF1 UNC93B1 STARD4 ITGB1 AZU1 ACRBP SYPL1 PRDX6 LACRT THBS1 PLA2G2A MAPKAP1 ZP2 NKD2 PTPN23 CLTCL1 SCAMP2 AIMP1 ARC APP SYNGR3
STX7 SFTPD BCAP31 CXCR4 FCHO1 CARTPT FGFR2 TF RABEP1 DLG4 SLC30A7 YIPF6 HAX1 TLR7 VGF DRD3 COPS5 ABCA2 PHETA1 MTSS1 RAB3B ANXA3 STXBP1 DAB2 SLA2
SV2C RESP18 CYBA SLC30A5 VPS11 CAV2 CEP131 DYNLT4 FLOT2 RAB7B SPG21 HSP90B1 HSPA8 SLC39A4 RAB5B SLC18A2 CTSD CTNNA1 SPINK5 ECPAS GNAT3 SEPTIN5 DPYSL3 SYT7 LPAR2
PDIA6 SLC39A2 SERPINE2 ZP3 TRH SYN1 COPB1 DEFA5 ACRV1 SCG2 DRD2 STX19 GRIA2 CANX CCT4 SEPTIN6 VAMP5 VTI1A SYN3 STX17 SYT8 TRAPPC4 PCSK1N PDCD6IP BSG
SLC2A4 RAB8B MYO1E BIN1 TRPV2 DNAJC5 CAMP ARHGDIB RAB38 PCSK9 TFRC RPN1 CLTC RAB5C HPS1 GALNT15 PKN1 RAB43 OPRL1 AGFG1 SNCA TMED10 MYRIP FGA MALL
RAB12 SMPD1 CORO1A AP3S1 NTF4 ARF6 SEMG1 DENND1B SV2A RAB14 SCG5 RAB35 CTSV STX3 PLEKHF2 STON2 RAN STOM SLC40A1 TYRP1 PTPRN2 VTI1B CRISP3 PDPK1 YIPF3
TLR9 ATP1B3 WIPI1 DUSP16 LMAN2L SPACA7 GKN1 SYTL3 TMEM33 STX2 CAPN11 CRCP HIP1 APOA1 ARFGEF2 FGFR4 LCK BLOC1S5 SEC31A AKAP3 FES KLK5 USP6NL ESD DDC
FLOT1 SYT5 IGF2R GOPC TMEM168 RAB4A STX4 TMED2 GAL DOC2B PRSS16 BLOC1S3 ZP1 ALS2CL ERP29 PLEKHG5 ACSBG1 PDGFRB HTR2A TH SNX3 RAB25 VEGFA RAB17 SH3BP4
PLD4 SLC3A2 RAB3A STX1B SCFD1 COL1A1 RAB27B MYO1C DENND4C KCNK9 SPACA9 ARHGAP30 ACP3 NCF4 TMED9 HCK ANKRD27 PMEL AXIN2 PCSK5 RAB4B ATP6V1B2 YWHAZ HERC3 LAMP1
VAMP8 NCF2 IL33 FURIN PLAT ABCA12 RFFL CLVS2 SPAG9 AHCY HCRT OLFM4 PCSK1 TSSK2 SLAMF1 SPACA4 ASTL AP1G1 ATG14 OPTN NAP1L1 BDNF SNX33 ATP6V0A1 STXBP5
KLC1 RACGAP1 TMEM198 AP1AR DMTN SPARC UQCC1 FNDC3A NCS1 OVGP1 RAB9A UNC13D NOTCH1 AXIN1 GGNBP2 PDIA3 GOLGA2 SYPL2 STX12 SNX17 NEU1 AZIN2 GIPC1 GGA2 LMBRD1
RPH3A PCLO RIN3 EHD3 SYT17 HEXB ITGAV ZPBP BRCA2 SNAPIN AAK1 ECRG4 ERG28 DENND1C MPO ATP7A IDUA TMEM187 ELANE DPP4 TSKS MT3 KCNA1 FNBP1L SND1
RINL RAB8A CHIC2 TPRG1L GNAI3 STK26 FSTL3 GRIN1 SYT13 RAB31 IST1 CLCN3 POMT1 PALM TOR1A RAB22A DPP7 CTSG PI4K2A GGH SNX6 USP8 SLC2A8 CNST UVRAG
GRIN2A ARHGEF2 ARL14 PACSIN1 CALU RAB34 STX1A LRP1 OCRL ARSA RAB10 STEAP2 SEC22B PIK3C2B LTF SKIL SIPA1 PATE4 FAM3C KIF5B ATP1A1 RAB32 TNK2 SYK MLC1
SOD1 ABCA1 TBC1D2 AP1G2 CIMAP3 COMMD7 NCF1 DMXL2 YWHAE TCP1 KLK13 SNAP23 RUSC1 TEX22 SLC6A17 GANAB MYO7A FGB TXNDC8 CD207 COMMD9 RAB23 C5AR1 WASL SCN8A
ADAM15 KIT COMMD1 RAB27A MYO6 CHIC1 SNAP91 AQP2 ATP6V0A2 SV2B SLC2A1 GPNMB AP2A2 NUMB ANGPTL6 ZPBP2 YIPF5 SLC1A4 VAMP3 SNX18 AMOT CHGA STXBP3 SERPINA5 TGOLN2
RAB29 PLD1 MREG ABCA3 NAPSA LRP2 CHGB STX11 IL1B ANXA11 MYOC SYT9 OCLN GHRHR DVL2 BGN TEPSIN STK31 FOLR1 THBS2 VAMP1 SPESP1 ANXA6 FGG CADM1
FMNL1 AVP SPACA3 NCSTN HAP1 AMN NRSN2
